Organism: Saccharomyces cerevisiae
Source: YeastCyc, ConsensusPathDB

Genes (14):
- AUR1 (inositol phosphorylceramide synthase)
- CSG2 (mannosylinositol phosphorylceramide synthase regulatory subunit)
- CSH1 (mannosylinositol phosphorylceramide synthase catalytic subunit CSH1)
- IPT1 (inositolphosphotransferase)
- KEI1 (Kei1p)
- LAC1 (sphingosine N-acyltransferase LAC1)
- LAG1 (sphingosine N-acyltransferase LAG1)
- LCB1 (serine C-palmitoyltransferase LCB1)
- LCB2 (serine C-palmitoyltransferase LCB2)
- LIP1 (sphingosine N-acyltransferase subunit LIP1)
- SCS7 (fatty acid alpha-hydroxylase)
- SUR1 (mannosylinositol phosphorylceramide synthase catalytic subunit SUR1)
- SUR2 (sphingosine hydroxylase)
- TSC10 (3-dehydrosphinganine reductase)

Pathway: sphingolipid biosynthesis
